GO term: reproductive process
Species: Candida albicans SC5314
Database: Gene Ontology annotations
Description: A biological process that directly contributes to the process of producing new individuals by one or two organisms. The new individuals inherit some proportion of their genetic material from the parent or parents.
Identifier: GO:0022414
Parent terms: is a biological_process
Child terms with annotated genes: developmental process involved in reproduction (53); sexual reproduction (135); asexual reproduction (31); reproductive process in single-celled organism (48); multi-organism reproductive process (9); multicellular organismal reproductive process (2); meiotic cell cycle (84); meiotic cell cycle process (78); parasexual reproduction with cellular fusion (9)
Aspect: biological process
Evidence codes: IBA biological aspect of ancestor

Genes annotated directly (2):
- CAALFM_C407080CA (uncharacterized protein): involved in, IBA
- CAALFM_CR07220CA (uncharacterized protein): involved in, IBA

Further genes annotated to more specific terms (178):
NUF2, SEC8, CDC28, CDA2, MCM3, NDT80, RAD50, RAS1, WOR3, HST7, HSE1, RBP1, CLA4, RAD53, CEK2, CAALFM_C304040WA, JEM1, DIT2, MPH1, MTLA2, WOR2, POL1, FUS1, SPO11, MRE11,
CAALFM_CR02680WA, CLB2, CDC46, BRG1, XOG1, BUB1, CAALFM_C205900WA, MTLA1, SEC14, STE3, MAD2, CDC47, REP1, C6_01020W_A, CAALFM_CR01180WA, CAALFM_C406150CA, WOR4, CAALFM_C110810WA, GOA1, TEC1, CAALFM_C111250WA, RAD10, STU2, DCW1, IME2,
TPD3, RAD57, INT1, ROT1, RBT4, CAALFM_C113690CA, FAR1, CST5, VPS11, RIM101, ESP1, MFA1, CAALFM_CR10180WA, CAALFM_C401950WA, PFY1, CAALFM_C402240CA, MTLALPHA1, CSC25, CDC42, CAALFM_C402820WA, MYO2, CAG1, YCS4, CAALFM_C600770CA, VPS17,
BUD5, CAALFM_CR01790CA, CDC5, PHHB, RAD54, CEK1, CAALFM_C106320WA, CLN3, CAALFM_C107040CA, CSM1, OLE1, CAALFM_C101180CA, SPC98, RDH54, SLM2, VPS34, ENG1, TPS1, VPS22, SSN6, PRY1, MFALPHA, KAR5, RAD52, PDS5,
MEC3, KAR3, MSH2, PPH21, EFG1, MEC1, RON1, PGA4, CDC10, WOR1, CAALFM_C703860WA, SCH9, CHS5, MYO5, STE4, MCM2, YPT31, POL2, MCM6, AHR1, ACF2, CMD1, NRG1, HRR25, CDC11,
SSO2, CAALFM_C406650WA, DLH1, SUV3, HTA1, CPH1, MTLALPHA2, USO5, BEM1, MPS1, SPC97, HOG1, STE18, BMH1, CAALFM_C112840WA, CAALFM_C504790CA, MDS3, SKP1, VPS27, STE2, SFL2, ISW2, DFG5, YBL053, CAALFM_C207530CA,
NIP100, IPL1, FIG1, HYS2, CRZ1, RFA1, RIM13, CAALFM_CR04020CA, TEL1, NTH1, PEP7, RAD1, RFX2, TUB4, CAALFM_C114060WA, CDC54, CAALFM_C105800CA, UME6, RAD51, CAALFM_C600540WA, CST20, SPO22, CZF1, MSH3, TOP2,
RBE1, SPA2, HST6
